Organism: Mus musculus
Source: Enrichr library MGI Mammalian Phenotype 2017
Set type: genes associated with a phenotype

Genes (32):
Myd88, Lepr, Ifngr1, Cxcr2, Ing4, Irak2, Mmp9, CCL13, Cd36, Ahr, Cav1, Ackr1, Aire, Il10, Il13, Ptgdr2, Enpp2, Adam17, Il17rc, Cpb2, Spp1, Lyn, Lbp, Fyn, Clca1,
Bcl6, Ctsc, Dusp1, Foxp3, Ackr4, Mep1a, Sftpd

Set: MP:0008721 abnormal chemokine level
